Cell type: Oligodendrocytes, Entorhinal cortex
Species: Homo sapiens
Database: singleCellBase
Subtypes: Oligodendrocyte progenitors
Papers: A single-cell atlas of entorhinal cortex from individuals with Alzheimer's disease reveals cell-type-specific gene expression regulation
Tissue: Entorhinal cortex

Markers, PMID 31768052 (2):
MEGF11 PCDH15

Markers, PMID 31768052 (3):
- MOBP (myelin associated oligodendrocyte basic protein)
- MBP (myelin basic protein)
- PLP1 (proteolipid protein 1)
